positive regulation of long-chain fatty acid import across plasma membrane
Macaca mulatta, Gene Ontology annotations

Any process that increases the rate, frequency or extent of plasma membrane long-chain fatty acid transport. Plasma membrane long-chain fatty acid transport is the directed movement of long-chain fatty acids across the plasma membrane. A long-chain fatty acid has an aliphatic tail containing 13 to 22 carbons.

Identifier: GO:0010747
Synonyms: positive regulation of plasma membrane long-chain fatty acid transport
Parent terms: is a regulation of long-chain fatty acid import across plasma membrane; is a positive regulation of transmembrane transport; is a positive regulation of long-chain fatty acid import into cell
Regulates: positively regulates long-chain fatty acid import across plasma membrane
Aspect: biological process
Evidence codes: IBA biological aspect of ancestor

Genes annotated directly (1):
- ACSL5 (acyl-CoA synthetase long chain family member 5): involved in, IBA
